# protein modification by small protein conjugation

Organism: Arabidopsis thaliana
Source: Gene Ontology annotations
Aspect: biological process
Further genes annotated only to more specific terms: 709
Evidence codes: IBA biological aspect of ancestor

A protein modification process in which one or more groups of a small protein, such as ubiquitin or a ubiquitin-like protein, are covalently attached to a target protein.

Genes annotated directly (1):
- APG7 (ThiF family protein): involved in, IBA

Identifier: GO:0032446
Parent terms: is a protein modification by small protein conjugation or removal
Child terms with annotated genes: protein ubiquitination (678); protein sumoylation (18); protein urmylation (4); protein neddylation (7); protein ufmylation (4)
